Organism: Homo sapiens
Source: Enrichr library Orphanet Augmented 2021
Set type: genes associated with a disease
Resource: http://www.orphadata.org/

Genes (101):
- ADGRB3 (adhesion G protein-coupled receptor B3)
- AGT (angiotensinogen)
- ANK2 (ankyrin 2)
- ANO3 (anoctamin 3)
- AQP4 (aquaporin 4)
- ASTN1 (astrotactin 1)
- ATP2B2 (ATPase plasma membrane Ca2+ transporting 2)
- BBOX1 (gamma-butyrobetaine hydroxylase 1)
- BRINP1 (BMP/retinoic acid inducible neural specific 1)
- BRINP2 (BMP/retinoic acid inducible neural specific 2)
- C11orf87 (chromosome 11 open reading frame 87)
- CA10 (carbonic anhydrase 10 (inactive))
- CACNA2D1 (calcium voltage-gated channel auxiliary subunit alpha2delta 1)
- CADPS2 (calcium dependent secretion activator 2)
- CBLN4 (cerebellin 4 precursor)
- CCDC85A (coiled-coil domain containing 85A)
- CDR1 (cerebellar degeneration related 1)
- CHL1 (cell adhesion molecule L1 like)
- CNTN3 (contactin 3)
- CNTN5 (contactin 5)
- CNTNAP4 (contactin associated protein family member 4)
- CRYAB (crystallin alpha B)
- CSRNP3 (cysteine and serine rich nuclear protein 3)
- DGKI (diacylglycerol kinase iota)
- DLG2 (discs large MAGUK scaffold protein 2)
- DST (dystonin)
- EHBP1 (EH domain binding protein 1)
- FAM13C (family with sequence similarity 13 member C)
- FGF1 (fibroblast growth factor 1)
- FGF14 (fibroblast growth factor 14)
- FRMPD4 (FERM and PDZ domain containing 4)
- GABRB1 (gamma-aminobutyric acid type A receptor subunit beta1)
- GABRB2 (gamma-aminobutyric acid type A receptor subunit beta2)
- GABRG1 (gamma-aminobutyric acid type A receptor subunit gamma1)
- GABRG2 (gamma-aminobutyric acid type A receptor subunit gamma2)
- GAP43 (growth associated protein 43)
- GLRB (glycine receptor beta)
- GRIA1 (glutamate ionotropic receptor AMPA type subunit 1)
- GRIA2 (glutamate ionotropic receptor AMPA type subunit 2)
- GRIA3 (glutamate ionotropic receptor AMPA type subunit 3)
- GRIN2A (glutamate ionotropic receptor NMDA type subunit 2A)
- GRIN2B (glutamate ionotropic receptor NMDA type subunit 2B)
- GRM5 (glutamate metabotropic receptor 5)
- GUCY1A2 (guanylate cyclase 1 soluble subunit alpha 2)
- HSPA12A (heat shock protein family A (Hsp70) member 12A)
- HTR5A (5-hydroxytryptamine receptor 5A)
- HYDIN2 (HYDIN axonemal central pair apparatus protein 2 (pseudogene))
- KALRN (kalirin RhoGEF kinase)
- KCNA1 (potassium voltage-gated channel subfamily A member 1)
- KCNA4 (potassium voltage-gated channel subfamily A member 4)
- KCND2 (potassium voltage-gated channel subfamily D member 2)
- KCNS2 (potassium voltage-gated channel modifier subfamily S member 2)
- KCNT2 (potassium sodium-activated channel subfamily T member 2)
- KCTD16 (potassium channel tetramerization domain containing 16)
- KIAA1549L (KIAA1549 like)
- LMO3 (LIM domain only 3)
- LRFN5 (leucine rich repeat and fibronectin type III domain containing 5)
- LRP1B (LDL receptor related protein 1B)
- LRRC4C (leucine rich repeat containing 4C)
- MAGI2 (membrane associated guanylate kinase, WW and PDZ domain containing 2)
- MAP1B (microtubule associated protein 1B)
- MAP2 (microtubule associated protein 2)
- MAPK10 (mitogen-activated protein kinase 10)
- NCAM2 (neural cell adhesion molecule 2)
- NFASC (neurofascin)
- NTM (neurotrimin)
- NTRK2 (neurotrophic receptor tyrosine kinase 2)
- OLFM3 (olfactomedin 3)
- OPCML (opioid binding protein/cell adhesion molecule like)
- OTOGL (otogelin like)
- PALM2AKAP2 (PALM2 and AKAP2 fusion)
- PCDHB4 (protocadherin beta 4)
- PDE1A (phosphodiesterase 1A)
- PDE1C (phosphodiesterase 1C)
- PEG3 (paternally expressed 3)
- PHYHIP (phytanoyl-CoA 2-hydroxylase interacting protein)
- PHYHIPL (phytanoyl-CoA 2-hydroxylase interacting protein like)
- PLP1 (proteolipid protein 1)
- PLPPR4 (phospholipid phosphatase related 4)
- PPFIA2 (PPFI scaffold protein A2)
- PRICKLE2 (prickle planar cell polarity protein 2)
- PRR18 (proline rich 18)
- PTN (pleiotrophin)
- PTPRT (protein tyrosine phosphatase receptor type T)
- RANBP3L (RAN binding protein 3 like)
- RAPGEF4 (Rap guanine nucleotide exchange factor 4)
- RGS4 (regulator of G protein signaling 4)
- RGS7BP (regulator of G protein signaling 7 binding protein)
- ROBO2 (roundabout guidance receptor 2)
- SCN2A (sodium voltage-gated channel alpha subunit 2)
- SLC1A2 (solute carrier family 1 member 2)
- SLC6A1 (solute carrier family 6 member 1)
- SLCO1C1 (solute carrier organic anion transporter family member 1C1)
- SLITRK1 (SLIT and NTRK like family member 1)
- SNAP25 (synaptosome associated protein 25)
- ST8SIA3 (ST8 alpha-N-acetyl-neuraminide alpha-2,8-sialyltransferase 3)
- STMN2 (stathmin 2)
- STXBP6 (syntaxin binding protein 6)
- TCEAL6 (transcription elongation factor A like 6)
- TENM2 (teneurin transmembrane protein 2)
- THY1 (Thy-1 cell surface antigen)

Gene set: Cranio-cervical dystonia with laryngeal and upper-limb involvement ORPHA:420485
